Organism: Drosophila melanogaster
Source: Alliance of Genome Resources disease annotations
Evidence codes: IEA electronic annotation

Associated genes (1):
- SF2 (Splicing factor 2): marker via orthology, IEA based on SRSF1 (Hsa)

Further genes annotated to more specific terms (36):
- AlaRS (Alanyl-tRNA synthetase)
- AlaRS-m (Alanyl-tRNA synthetase, mitochondrial)
- AnxB11 (Annexin B11)
- Appl (beta amyloid protein precursor-like)
- arr (arrow)
- Cat (Catalase)
- CatB (Catalase B)
- Ccn (Ccn)
- CG12147 (uncharacterized protein)
- CG34355 (uncharacterized protein)
- CkIalpha (Casein kinase Ialpha)
- Dg (Dystroglycan)
- dpp (decapentaplegic)
- gammaTub23C (gamma-Tubulin at 23C)
- Hr96 (Hormone receptor-like in 96)
- Hrb87F (Heterogeneous nuclear ribonucleoprotein at 87F)
- Hrb98DE (Heterogeneous nuclear ribonucleoprotein at 98DE)
- knk (knickkopf)
- mfas (midline fasciclin)
- Mhc (Myosin heavy chain)
- msi (musashi)
- Rbp6 (RNA-binding protein 6)
- robo1 (roundabout 1)
- robo2 (roundabout 2)
- robo3 (roundabout 3)
- Rpt6 (Regulatory particle triple-A ATPase 6)
- Rpt6R (Regulatory particle triple-A ATPase 6-related)
- sli (slit)
- Snmp1 (Sensory neuron membrane protein 1)
- Snmp2 (Sensory neuron membrane protein 2)
- Sod2 (Superoxide dismutase 2 (Mn))
- sqd (squid)
- Tehao (tehao)
- TER94 (Transitional endoplasmic reticulum 94)
- Tl (Toll)
- Toll-9 (Toll-9)

Disease: myositis
A myopathy characterized by muscle inflammation.
Identifier: DOID:633
Synonyms: focal myositides; Focal Myositis; Idiopathic Inflammatory Myopathies; Idiopathic Inflammatory Myopathy; Idiopathic Inflammatory Myositis; Infectious Myositides
Parent terms: is a myopathy; is a Inflammation
Child terms with annotated genes: polymyositis (14); inclusion body myositis (18); fibromyalgia (3); myositis ossificans (1); tendinitis (3)
